Organism: Homo sapiens
Source: DisGeNET, all sources
Class: Mental or Behavioral Dysfunction

Score below 0.1, mostly text-mined (9):
APOE, GCLC, UGCG, ZMYM2, F11, LTBP3, PNN, SRPX, PTCRA

Disease: Post-traumatic amnesia
UMLS: C0002623
